Disease: pontocerebellar hypoplasia type 11
Species: Homo sapiens
Database: Rat Genome Database disease ontology annotations
Description: A pontocerebellar hypoplasia characterized by severely delayed psychomotor development with intellectual disability and poor speech, microcephaly, dysmorphic features, and pontocerebellar hypoplasia on brain imaging that has material basis in homozygous or compound heterozygous mutation in the TBC1D23 gene on chromosome 3q12.1-q12.2.
Identifier: DOID:0112324
Synonyms: PCH11
Parent terms: is a autosomal recessive disease; is a pontocerebellar hypoplasia
Evidence codes: IAGP association of genotype and phenotype

Genes annotated directly (1):
- TBC1D23 (TBC1 domain family member 23): IAGP from ClinVar; IAGP from OMIM; IAGP from ClinVar PMID:25741868; 1 more
